Organism: Escherichia coli K-12 MG1655
Source: iModulonDB, dataset precise1k
Method: independent component analysis of an RNA expression compendium
Expression variance explained: 0.08%

Member genes:
- dgt (b0160): dGTP triphosphohydrolase [Nucleotide transport and metabolism]
- bhsA (b1112): DUF1471 domain-containing multiple stress resistance outer membrane protein BhsA [Cell wall/membrane/envelope biogenesis]
- ydiY (b1722): acid-inducible putative outer membrane protein YdiY [Cell wall/membrane/envelope biogenesis]
- yfdI (b2352): CPS-53 (KpLE1) prophage; serotype specific glucosyl transferase
- gspG (b3328): Type II secretion system protein GspG [Intracellular trafficking, secretion, and vesicular transport]
- livF (b3454): branched chain amino acid/phenylalanine ABC transporter ATP binding subunit LivF [Inorganic ion transport and metabolism]
- livG (b3455): branched chain amino acid/phenylalanine ABC transporter ATP binding subunit LivG [Inorganic ion transport and metabolism]
- livM (b3456): branched chain amino acid/phenylalanine ABC transporter membrane subunit LivM [Inorganic ion transport and metabolism]
- uspB (b3494): putative universal stress (ethanol tolerance) protein B [Function unknown]
- ilvM (b3769): acetolactate synthase II subunit IlvM [Amino acid transport and metabolism]
- metE (b3829): cobalamin-independent homocysteine transmethylase [Amino acid transport and metabolism]
- metB (b3939): O-succinylhomoserine(thiol)-lyase/O-succinylhomoserine lyase [Amino acid transport and metabolism]
- metL (b3940): fused aspartate kinase/homoserine dehydrogenase 2 [Amino acid transport and metabolism]
- frdD (b4151): fumarate reductase membrane protein FrdD [Energy production and conversion]
- frdC (b4152): fumarate reductase membrane protein FrdC [Energy production and conversion]
- frdB (b4153): fumarate reductase iron-sulfur protein [Energy production and conversion]
- cpxP (b4484): periplasmic protein CpxP [Cell motility]

iModulon: Hot TALE 16 iModulon
Function: Regulatory changes under high temperature
Category: Uncharacterized
